Organism: Sus scrofa
Source: Gene Ontology annotations
Aspect: molecular function
Evidence codes: IBA biological aspect of ancestor; IDA direct assay; IEA electronic annotation

Genes annotated directly (2):
- ACO1 (aconitase 1): enables, IBA; IEA
- SDHB: enables, IDA PMID:15989954

GO term: 3 iron, 4 sulfur cluster binding
Binding to a 3 iron, 4 sulfur (3Fe-4S) cluster; this cluster consists of three iron atoms, with the inorganic sulfur atoms found between the irons and acting as bridging ligands. It is essentially a 4Fe-4S cluster with one iron missing.
Identifier: GO:0051538
Synonyms: 3 Fe 4 S cluster binding; 3 iron, 4 sulphur cluster binding; 3Fe-4S cluster binding; iron-sulfur cluster 3Fe-4S binding; iron-sulphur cluster 3Fe-4S binding; triiron tetrasulfide cluster binding
Parent terms: is a iron-sulfur cluster binding
